Organism: Rattus norvegicus
Source: Gene Ontology annotations
Aspect: biological process
Evidence codes: IMP mutant phenotype

Genes annotated directly (2):
- Gja5 (gap junction protein, alpha 5): involved in, IMP PMID:15678088
- Gja1 (gap junction protein, alpha 1): involved in, IMP PMID:15678088

GO term: positive regulation of cell communication by chemical coupling
Any process that increases the frequency, rate or extent of cell communication via chemical coupling. Cell communication by chemical coupling is the process that mediates signaling interactions between one cell and another cell by the transfer of small, water-soluble molecules or metabolites between their adjacent cytoplasms via intercellular protein channels.
Identifier: GO:0010652
Parent terms: is a regulation of cell communication by chemical coupling; is a positive regulation of cell communication
Regulates: positively regulates cell communication by chemical coupling
